Organism: Danio rerio
Source: Gene Ontology annotations
Aspect: biological process
Evidence codes: IBA biological aspect of ancestor; IGI genetic interaction; IMP mutant phenotype; ISS sequence or structural similarity

Genes annotated directly (8):
- tlcd3ba (TLC domain containing 3Ba): acts upstream of or within, IMP PMID:28934389 | involved in, IBA
- fis1 (fission, mitochondrial 1): acts upstream of or within, IMP PMID:27497958
- fitm2 (fat storage inducing transmembrane protein 2): involved in, ISS; IBA
- cobll1a (cordon-bleu WH2 repeat protein like 1a): acts upstream of or within, IMP PMID:38699158
- surf4 (surfeit 4): involved in, ISS
- trappc11 (trafficking protein particle complex subunit 11): acts upstream of or within, IGI with tm6sf2b, ZFIN:ZDB-GENO-111222-39 PMID:28027591
- nr1h3 (nuclear receptor subfamily 1, group H, member 3): acts upstream of or within, IMP
- dgat2 (diacylglycerol O-acyltransferase 2): acts upstream of or within, IGI with ZFIN:ZDB-MRPHLNO-170719-1, ZFIN:ZDB-MRPHLNO-170719-2 PMID:28027591

Genes annotated directly: involved in, IBA (10):
- si:dkey-10f21.4 (si:dkey-10f21.4)
- tlcd3a (TLC domain containing 3A)
- abhd4 (abhydrolase domain containing 4, N-acyl phospholipase B)
- abhd8a (abhydrolase domain containing 8a)
- fitm1 (fat storage inducing transmembrane protein 1)
- fitm1l (fat storage inducing transmembrane protein 1, like)
- cln8 (CLN8 transmembrane ER and ERGIC protein)
- abhd5b (abhydrolase domain containing 5, lysophosphatidic acid acyltransferase b)
- tlcd4b (TLC domain containing 4b)
- tlcd4a (TLC domain containing 4a)

Further genes annotated to more specific terms (32):
abcg4a, abcg8, angptl3, angptl4, angptl8, apoa1a, apoa1b, apoba, apobb.1, apobb.2, apoeb, cyp39a1, cyp7a1, cyp7a1b, kdsr, lamtor1, ldlra, lpl2a, lplb, npc1, nr1h5, ormdl1, ormdl3, osbpl10a, osbpl10b,
osbpl11, spx, stab2, tlcd2, wnt5b, yy1b, zgc:162608

GO term: lipid homeostasis
Any process involved in the maintenance of an internal steady state of lipid within an organism or cell.
Identifier: GO:0055088
Parent terms: is a chemical homeostasis
Child terms with annotated genes: acylglycerol homeostasis (9); phospholipid homeostasis (5); sterol homeostasis (18); intracellular sphingolipid homeostasis (5)
